Organism: Xenopus laevis
Source: Gene Ontology annotations
Aspect: molecular function
Evidence codes: IEA electronic annotation; ISS sequence or structural similarity

Genes annotated directly (3):
- usf2.L (upstream transcription factor 2, c-fos interacting L homeolog): enables, IEA
- usf2.S (upstream transcription factor 2, c-fos interacting S homeolog): enables, IEA
- usf1.S (upstream transcription factor 1 S homeolog): enables, IEA

Genes annotated directly: enables, ISS (6):
myod1.L, myod1.S, prmt5.S, tcf12.L, tcf21.L, tcf3.L

GO term: E-box binding
Binding to an E-box, a DNA motif with the consensus sequence CANNTG that is found in the promoters of a wide array of genes expressed in neurons, muscle and other tissues.
Identifier: GO:0070888
Synonyms: E-box promoter binding
Parent terms: is a RNA polymerase II cis-regulatory region sequence-specific DNA binding
